Leukopenia
Homo sapiens, Enrichr library DisGeNET

Set type: genes associated with a disease
Resource: https://www.disgenet.org

Genes (245):
ERCC2, TRAF6, FLT3, ABCC11, DKC1, ADK, FANCG, LAMC2, BRIP1, CYP3A4, NOTCH2, THAS, CES1, DHDDS, MSH6, RPL35A, CYP1A1, SLC46A1, ICOS, ABCC3, ARR3, IL10, MARCKSL1, CXADRP1, STAT5B,
ELANE, PRF1, CGA, SLCO1B1, UBASH3A, GSTT1, FANCI, SLC19A1, XRCC2, ATP6AP1, CRP, ABCG2, UMPS, SBDS, CD40LG, AICDA, IFNA13, NOTCH2NLC, GRK3, XPC, SLC17A5, TYMS, LILRA3, IFNA1, UGT1A1,
SLC35A2, ASPG, NOD2, HRAS, CYP2A6, ESR1, CYP2C8, ABCC1, CTNNB1, IFNL3, SARS2, FASN, FANCF, IL3, IL6, SRP54, TOP1, ERCC4, CD33, DDX53, MMS19, ACKR1, ABCC2, TRBV20OR9-2, IFNA2,
NOS2, SLC7A7, AK2, SPG7, CYP2B6, STAT1, CYP39A1, TMTC3, CD79B, G6PC3, WLS, FHL3, STING1, PIGA, RAD51C, FANCM, PON1, IFNAR1, CHPT1, ITGAX, NAT2, BLOC1S6, CASP3, GSTA1, FCRL3,
SLCO1B3, FTO, CSF1, MTR, SELE, MERTK, LEF1, CXADR, HNF4A, SLC29A1, GGTLC1, ALDH2, IFIT3, WAS, ERCC6L2, MMP2, BCL2, SLC45A2, PSMD3, HLA-DQB1, HLA-DRB1, HPRT1, VPS13B, ERCC3, SFTPD,
GINS1, UGT1A7, EPCAM, MTHFD1, KRAS, STAT3, PRKAR1A, TAFAZZIN, TINF2, MBL2, CTLA4, CASR, GSTP1, CDC42, CYP2C19, NR1I2, FANCB, FANCA, YME1L1, NR1I3, UBE2T, IL11, SLC37A4, NOTCH2NLA, MTHFR,
CYP2C9, USP14, MCPH1, ABCC8, FCGR3A, RTEL1, STAT2, FLOT2, S100A8, ERCC1, TDP1, GATA2, TLR4, RAD51, EPO, CYP3A5, ACAD8, G6PC1, TNF, MCM2, BTK, BOC, CREBZF, PALB2, RFWD3,
FANCE, JPT1, DHFR, FCGR3B, TBC1D9, VPS45, TRIM13, TFF1, MMUT, NUDT15, CD34, CXCL12, SLX4, THPO, ADA2, USB1, MPL, PRH2, CSF3R, IL2, ITPA, DPYD, TPMT, ABCB1, ERCC5,
BRCA2, CXCR4, ZIC3, CDA, IMPDH2, FANCD2, B3GAT1, UGT1A, MAD2L2, MDM2, NOTCH2NLB, DNM2, SSB, BTNL2, NCAM1, IL13, IVD, GFI1, MET, GPT, SOCS3, AP3B1, GSTM1, FANCL, SLC28A3,
TP53, TG, FANCC, CEBPA, PDE4B, DAPK1, RECQL, CSF3, LYST, TRIM21, CSF2, KIF23, LOC102724197, PARP1, N4BP2L2, XRCC1, RRM1, SLC28A1, REV1, ASXL1
